Frasier Syndrome
Homo sapiens, DisGeNET, all sources

UMLS: C0950122
Class: Disease or Syndrome

Score 0.3 or more (1):
WT1

Score below 0.1, mostly text-mined (5):
KTWS, PAX6, SOX9, SRY, DEL11P13
